Disease: hypogonadotropic hypogonadism 5 with or without anosmia
Species: Caenorhabditis elegans
Database: Alliance of Genome Resources disease annotations
Description: A hypogonadotropic hypogonadism that is characterized by autosomal dominant inheritance and has material basis in heterozygous mutation in the CHD7 gene on chromosome 8q12.
Identifier: DOID:0090084
Synonyms: HH5
Parent terms: is a autosomal dominant disease; is a hypogonadotropic hypogonadism
Evidence codes: IEA electronic annotation

Associated genes (1):
- chd-7 (Chromodomain and Helicase Domain protein): implicated via orthology, IEA based on CHD7 (Hsa)
